mitotic spindle pole (GO:0097431)
Rattus norvegicus, miEAA, GO Annotations indirect mature

microRNAs (1):
rno-miR-290
